autosomal recessive intellectual developmental disorder 69
Mus musculus, Alliance of Genome Resources disease annotations

An autosomal recessive intellectual developmental disorder that has material basis in homozygous mutation in the ZBTB11 gene on chromosome 3q12.

Identifier: DOID:0081230
Synonyms: mental retardation, autosomal recessive 69; MRT69; NEDMCB; neurodevelopmental disorder with progressive movement abnormalities, cognitive decline, and brain abnormalities; ZBTB11-RELATED CONDITION
Parent terms: is a autosomal recessive intellectual developmental disorder
Evidence codes: IEA electronic annotation

Associated genes (1):
- Zbtb11 (zinc finger and BTB domain containing 11): implicated via orthology, IEA based on ZBTB11 (Hsa)
